Organism: Homo sapiens
Source: Rat Genome Database disease ontology annotations
Evidence codes: IAGP association of genotype and phenotype

Genes annotated directly (1):
- MAPKAPK3 (MAPK activated protein kinase 3): IAGP from ClinVar; IAGP from OMIM; IAGP from ClinVar PMID:25741868; 1 more

Disease: patterned macular dystrophy 3
A patterned macular dystrophy characterized by a 'dry desert land' pattern of the fundus, involving the posterior pole initially and progressing from the temporal fovea to the periphery of the retina developing in the fourth or fifth decade of life that has material basis in heterozygous mutation in the MAPKAPK3 gene on chromosome 3p21.
Identifier: DOID:0060865
Synonyms: MAPKAPK3-RELATED CONDITION; MARTINIQUE CRINKLED RETINAL PIGMENT EPITHELIOPATHY; MDPT3
Parent terms: is a patterned macular dystrophy
